Gene list: Sweet taste receptor complex
Species: Homo sapiens
Database: Enrichr library Jensen COMPARTMENTS
Set type: proteins located in a subcellular compartment
Resource: http://compartments.jensenlab.org/

Genes (24):
CACNA1D, CASR, GCG, GCK, GIP, GNAT3, GPRC6A, GSTP1, INS, MARCKS, PLCB2, RAPGEF3, SLC17A5, SLC1A1, SLC2A2, SLC2A5, SLC5A1, SLC5A4, SND1, SRSF10, STC1, TAS1R1, TAS1R2, TAS1R3
